Organism: Mus musculus
Source: miEAA, GO Annotations indirect mature

microRNAs (3):
- mmu-miR-124-3p
- mmu-miR-181a-5p
- mmu-miR-9-5p

microRNA set: muscle thin filament tropomyosin (GO:0005862)
